microRNA set: RP11-108M9.3
Species: Homo sapiens
Database: miEAA, NPInter precursor

microRNAs (8):
hsa-mir-1248, hsa-mir-1301, hsa-mir-3192, hsa-mir-3615, hsa-mir-3960, hsa-mir-612, hsa-mir-637, hsa-mir-658
